Term: PHGDH deficiency
Species: Homo sapiens
Database: DISEASES (Jensen lab), knowledge channel; confidence from 1 to 5
Description: A serine deficiency that has material basis in deficiency of phosphoglycerate dehydrogenase which results in a disruption of L-serine biosynthesis.
Identifier: DOID:0050722
Synonyms: PHGDHD; phosphoglycerate dehydrogenase deficiency
Parent terms: is a serine deficiency; is a microcephaly; is a visual epilepsy; is a carbohydrate metabolic disorder; is a Psychomotor Disorders

Genes annotated directly (1):
- PHGDH (phosphoglycerate dehydrogenase): confidence 5, MedlinePlus
